GO term: branched-chain-amino-acid:2-oxoglutarate transaminase activity
Species: Homo sapiens
Database: Gene Ontology annotations
Description: Catalysis of the reaction: a branched-chain amino acid (L-leucine, L-isoleucine and L-valine) + 2-oxoglutarate = L-glutamate + a 2-oxocarboxylate derived from the branched-chain amino acid.
Identifier: GO:0004084
Synonyms: branched-chain amino acid aminotransferase activity; branched-chain-amino-acid transaminase activity
Parent terms: is a amino acid transaminase activity
Child terms with annotated genes: L-leucine:2-oxoglutarate transaminase activity (2); L-valine:2-oxoglutarate transaminase activity (2); L-isoleucine:2-oxoglutarate transaminase activity (2)
Aspect: molecular function
Evidence codes: IDA direct assay; IEA electronic annotation; TAS traceable author statement

Genes annotated directly (2):
- BCAT1 (branched chain amino acid transaminase 1): enables, TAS PMID:6933702; IEA
- BCAT2 (branched chain amino acid transaminase 2): enables, IDA (part of branched-chain amino acid catabolic process) PMID:8702755; TAS PMID:9165094; IEA
